Gene list: GOBP_NEGATIVE_REGULATION_OF_STRESS_ACTIVATED_PROTEIN_KINASE_SIGNALING_CASCADE
Species: Homo sapiens
Database: MSigDB 2026.2.Hs, GO biological process
Description: negative regulation of stress-activated protein kinase signaling cascade
Exact source: GO:0070303

Members (8):
- IGBP1 (immunoglobulin binding protein 1)
- QARS1 (glutaminyl-tRNA synthetase 1)
- MAP3K20 (mitogen-activated protein kinase kinase kinase 20)
- MYC (MYC proto-oncogene, bHLH transcription factor)
- PPIA (peptidylprolyl isomerase A)
- FOXO1 (forkhead box O1)
- FOXM1 (forkhead box M1)
- GSTP1 (glutathione S-transferase pi 1)
